Organism: Homo sapiens
Source: Rat Genome Database disease ontology annotations
Evidence codes: EXP inferred from experiment; IAGP association of genotype and phenotype

Genes annotated directly (1):
- MMP13 (matrix metallopeptidase 13): EXP from CTD; IAGP from ClinVar; IAGP from OMIM; 1 more

Disease: Metaphyseal Chondrodysplasia, Spahr Type
Identifier: DOID:9004907
Synonyms: MDST; METAPHYSEAL DYSPLASIA, SPAHR TYPE
Parent terms: is a Metaphyseal Chondrodysplasia
